Organism: Caenorhabditis elegans
Source: Alliance of Genome Resources disease annotations
Evidence codes: IEA electronic annotation

Associated genes (6):
- dhs-5 (putative oxidoreductase dhs-5): implicated via orthology, IEA based on IFA38 (Sce)
- stdh-4 (Putative steroid dehydrogenase 4;Steroid dehydrogenase): implicated via orthology, IEA based on IFA38 (Sce)
- stdh-2 (Putative steroid dehydrogenase 2): implicated via orthology, IEA based on IFA38 (Sce)
- stdh-3 (Putative steroid dehydrogenase 3): implicated via orthology, IEA based on IFA38 (Sce)
- let-767 (Very-long-chain 3-oxooacyl-coA reductase let-767): implicated via orthology, IEA based on IFA38 (Sce)
- stdh-1 (Putative steroid dehydrogenase 1): implicated via orthology, IEA based on IFA38 (Sce)

Further genes annotated to more specific terms (4):
cyp-29A4, dhs-28, maoc-1, Y6B3B.9

Disease: gynecomastia
A disorder of sexual development that is characterized by enlargement or swelling of male breast tissue resulting from elevated male estrogen levels or imbalanced estrogen and testosterone levels.
Identifier: DOID:12698
Synonyms: Adolescent Gynecomastia; Male Breast Enlargement
Parent terms: is a disorder of sexual development; is a breast disease
Child terms with annotated genes: Wilson-Turner syndrome (1); aromatase excess syndrome (1); 17-beta hydroxysteroid dehydrogenase 3 deficiency (7)
